Organism: Homo sapiens
Source: miEAA, miRPathDB GO Cellular component mature

microRNAs (66):
- hsa-miR-1-3p
- hsa-miR-100-5p
- hsa-miR-10a-5p
- hsa-miR-1180-3p
- hsa-miR-124-3p
- hsa-miR-1255a
- hsa-miR-1255b-5p
- hsa-miR-1296-5p
- hsa-miR-1301-3p
- hsa-miR-133a-5p
- hsa-miR-133b
- hsa-miR-142-3p
- hsa-miR-142-5p
- hsa-miR-145-5p
- hsa-miR-149-5p
- hsa-miR-155-5p
- hsa-miR-15b-5p
- hsa-miR-16-5p
- hsa-miR-17-3p
- hsa-miR-18a-3p
- hsa-miR-1914-3p
- hsa-miR-193b-3p
- hsa-miR-199a-5p
- hsa-miR-200b-3p
- hsa-miR-200c-3p
- hsa-miR-20a-5p
- hsa-miR-218-5p
- hsa-miR-221-3p
- hsa-miR-222-3p
- hsa-miR-23b-3p
- hsa-miR-30a-5p
- hsa-miR-30c-5p
- hsa-miR-31-5p
- hsa-miR-324-3p
- hsa-miR-328-3p
- hsa-miR-331-3p
- hsa-miR-34a-5p
- hsa-miR-3691-5p
- hsa-miR-3912-3p
- hsa-miR-3928-3p
- hsa-miR-423-3p
- hsa-miR-423-5p
- hsa-miR-4300
- hsa-miR-4464
- hsa-miR-4477a
- hsa-miR-448
- hsa-miR-484
- hsa-miR-485-3p
- hsa-miR-489-5p
- hsa-miR-5194
- hsa-miR-5590-3p
- hsa-miR-5591-5p
- hsa-miR-582-5p
- hsa-miR-6068
- hsa-miR-615-3p
- hsa-miR-651-3p
- hsa-miR-652-3p
- hsa-miR-6726-5p
- hsa-miR-6738-5p
- hsa-miR-6782-5p
- hsa-miR-744-5p
- hsa-miR-877-3p
- hsa-miR-920
- hsa-miR-92a-3p
- hsa-miR-92b-3p
- hsa-miR-93-5p

microRNA set: cell-substrate adherens junction
